cardiac muscle adaptation
Homo sapiens, Harmonizome dataset GO Biological Process Annotations 2015

The process in which cardiac muscle adapts, with consequent modifications to structural and/or functional phenotypes, in response to a stimulus. Stimuli include contractile activity, loading conditions, substrate supply, and environmental factors. (Gene Ontology, GO_0014887)

Link: http://amigo.geneontology.org/amigo/term/GO:0014887
Set type: biological process

Genes (11):
CAMTA2 GATA4 GATA6 HDAC4 HEY2 INPP5F KDM4A KLF15 MEF2C NPPA TCAP
